cholesterol metabolic process
Homo sapiens, Harmonizome dataset GO Biological Process Annotations 2025

The chemical reactions and pathways involving cholesterol, cholest-5-en-3 beta-ol, the principal sterol of vertebrates and the precursor of many steroids, including bile acids and steroid hormones. It is a component of the plasma membrane lipid bilayer and of plasma lipoproteins and can be found in all animal tissues. (Gene Ontology, GO_0008203)

Link: http://amigo.geneontology.org/amigo/term/GO:0008203
Set type: biological process
Association: gene-biological process associations from curated gene annotations
Measurement: association by literature curation

Genes (69):
- PMVK (phosphomevalonate kinase)
- OSBPL5 (oxysterol binding protein like 5)
- APOA1 (apolipoprotein A1)
- TSKU (tsukushi, small leucine rich proteoglycan)
- PLPP6 (phospholipid phosphatase 6)
- UBL4A (ubiquitin like 4A)
- DHCR7 (7-dehydrocholesterol reductase)
- MVD (mevalonate diphosphate decarboxylase)
- GBA2 (glucosylceramidase beta 2)
- OSBPL1A (oxysterol binding protein like 1A)
- SOAT2 (sterol O-acyltransferase 2)
- CH25H (cholesterol 25-hydroxylase)
- FDX1 (ferredoxin 1)
- APOA4 (apolipoprotein A4)
- PIP4P1 (phosphatidylinositol-4,5-bisphosphate 4-phosphatase 1)
- LDLRAP1 (low density lipoprotein receptor adaptor protein 1)
- SCARF1 (scavenger receptor class F member 1)
- ABCA5 (ATP binding cassette subfamily A member 5)
- SULT1C3 (sulfotransferase family 1C member 3)
- CETP (cholesteryl ester transfer protein)
- APOA5 (apolipoprotein A5)
- MSMO1 (methylsterol monooxygenase 1)
- CLN8 (CLN8 transmembrane ER and ERGIC protein)
- LBR (lamin B receptor)
- ACAA2 (acetyl-CoA acyltransferase 2)
- GBA1 (glucosylceramidase beta 1)
- SQLE (squalene epoxidase)
- APOE (apolipoprotein E)
- INSIG1 (insulin induced gene 1)
- INSIG2 (insulin induced gene 2)
- SCAP (SREBF chaperone)
- HMGCS1 (3-hydroxy-3-methylglutaryl-CoA synthase 1)
- CYP11A1 (cytochrome P450 family 11 subfamily A member 1)
- NR0B2 (nuclear receptor subfamily 0 group B member 2)
- FDFT1 (farnesyl-diphosphate farnesyltransferase 1)
- PPARD (peroxisome proliferator activated receptor delta)
- DHCR24 (24-dehydrocholesterol reductase)
- NSDHL (NAD(P) dependent 3-beta-hydroxysteroid dehydrogenase NSDHL)
- NPC1L1 (NPC1 like intracellular cholesterol transporter 1)
- IL4 (interleukin 4)
- MVK (mevalonate kinase)
- ABCA1 (ATP binding cassette subfamily A member 1)
- TM7SF2 (transmembrane 7 superfamily member 2)
- APOF (apolipoprotein F)
- STARD3 (StAR related lipid transfer domain containing 3)
- HMGCR (3-hydroxy-3-methylglutaryl-CoA reductase)
- AKR1D1 (aldo-keto reductase family 1 member D1)
- LCAT (lecithin-cholesterol acyltransferase)
- CYP7A1 (cytochrome P450 family 7 subfamily A member 1)
- CYP11B2 (cytochrome P450 family 11 subfamily B member 2)
- CLN6 (CLN6 transmembrane ER protein)
- SNX17 (sorting nexin 17)
- SULT2B1 (sulfotransferase family 2B member 1)
- LMBR1 (limb development membrane protein 1)
- HSD17B7 (hydroxysteroid 17-beta dehydrogenase 7)
- ARV1 (ARV1 fatty acid homeostasis modulator)
- APOB (apolipoprotein B)
- ABCG1 (ATP binding cassette subfamily G member 1)
- CYP51A1 (cytochrome P450 family 51 subfamily A member 1)
- CES1 (carboxylesterase 1)
- SOAT1 (sterol O-acyltransferase 1)
- SH3D19 (SH3 domain containing 19)
- CYP11B1 (cytochrome P450 family 11 subfamily B member 1)
- ANGPTL3 (angiopoietin like 3)
- APOL2 (apolipoprotein L2)
- SULT2A1 (sulfotransferase family 2A member 1)
- CYP46A1 (cytochrome P450 family 46 subfamily A member 1)
- ACLY (ATP citrate lyase)
- CYP27A1 (cytochrome P450 family 27 subfamily A member 1)
